Organism: Mus musculus
Source: Alliance of Genome Resources disease annotations
Evidence codes: IEA electronic annotation

Associated genes (1):
- Ubtf (upstream binding transcription factor, RNA polymerase I): implicated via orthology, IEA based on UBTF (Hsa)

Disease: childhood-onset neurodegeneration with brain atrophy
A neurodegenerative disease characterized by loss of motor and cognitive skills between ages 2 and 7 years with progressive cerebral and cerebellar atrophy, resulting in the inability to walk, absence of language, and profound intellectual disability, that has material basis in heterozygous mutation in the UBTF gene on chromosome 17q21.31.
Identifier: DOID:0070474
Synonyms: childhood-onset motor and cognitive regression syndrome with extrapyramidal movement disorder; CONDBA; INFANTILE OR CHILDHOOD ONSET NEURODEGENERATIVE DISEASE, GLOBAL DEVELOPMENTAL DELAY, AND INTELLECTUAL DISABILITY; UBTF E210K NEUROREGRESSION SYNDROME; UBTF-RELATED CONDITION; UBTF-RELATED DISORDER
Parent terms: is a autosomal dominant disease; is a neurodegenerative disease; is a Atrophy
